negative regulation of cardiac muscle cell myoblast differentiation
Mus musculus, Gene Ontology annotations

Any process that stops, prevents or reduces the frequency, rate or extent of cardiac muscle cell myoblast differentiation.

Identifier: GO:2000691
Synonyms: negative regulation of myocardial precursor cell differentiation
Parent terms: is a negative regulation of myoblast differentiation; is a negative regulation of cardioblast differentiation; is a regulation of cardiac muscle cell myoblast differentiation
Regulates: negatively regulates cardiac muscle cell myoblast differentiation
Aspect: biological process
Evidence codes: IEA electronic annotation; ISO sequence orthology

Genes annotated directly (1):
- Prickle1 (prickle planar cell polarity protein 1): involved in, IEA; ISO
